Organism: Mus musculus
Source: Rat Genome Database disease ontology annotations
Further genes annotated only to more specific terms: 866
Evidence codes: IAGP association of genotype and phenotype; IEP expression pattern; IMP mutant phenotype; ISO sequence orthology

Genes annotated directly (146):
- Usp43 (ubiquitin specific peptidase 43): ISO from ClinVar PMID:25741868
- Ifngr2 (interferon gamma receptor 2): susceptibility, ISO PMID:33260695
- Pth (parathyroid hormone): ISO from ClinVar PMID:25741868
- Irx1 (Iroquois homeobox 1): ISO PMID:28358424
- Jag1 (jagged 1): ISO from ClinVar PMID:10220506; ISO from CTD PMID:12022040; ISO PMID:12022040; 1 more
- Gnb2 (guanine nucleotide binding protein (G protein), beta 2): ISO from ClinVar PMID:25741868
- Scn5a (sodium channel, voltage-gated, type V, alpha): ISO from ClinVar PMID:24033266
- Mkks (McKusick-Kaufman syndrome): ISO PMID:12107442
- Notch1 (notch 1): ISO from ClinVar PMID:25741868; ISO PMID:31813956
- Dync2h1 (dynein cytoplasmic 2 heavy chain 1): ISO from ClinVar PMID:24183451
- Trim37 (tripartite motif-containing 37): ISO from ClinVar PMID:25741868
- Ctnna3 (catenin alpha 3): ISO from ClinVar PMID:25741868
- Nipbl (NIPBL cohesin loading factor): ISO from CTD PMID:19763162
- Chd5 (chromodomain helicase DNA binding protein 5): ISO from ClinVar PMID:25741868
- Taldo1 (transaldolase 1): ISO from ClinVar PMID:25741868
- Foxp1 (forkhead box P1): ISO PMID:23766104; ISO from ClinVar PMID:25741868
- Irx5 (Iroquois homeobox 5): ISO from CTD PMID:22581230
- Stt3a (STT3, subunit of the oligosaccharyltransferase complex, homolog A (S. cerevisiae)): ISO from ClinVar PMID:25741868
- Cbfb (core binding factor beta): ISO from CTD PMID:17022082
- Stra6 (stimulated by retinoic acid gene 6): ISO from CTD PMID:17273977
- Col1a1 (collagen, type I, alpha 1): ISO from ClinVar PMID:28492532
- Mapk1 (mitogen-activated protein kinase 1): ISO from ClinVar PMID:25741868
- Cdk13 (cyclin dependent kinase 13): ISO from ClinVar PMID:25741868
- Dtna (dystrobrevin alpha): ISO from ClinVar PMID:25741868
- Rnf41 (ring finger protein 41): susceptibility, ISO PMID:27323192
- Vegfa (vascular endothelial growth factor A): ISO PMID:16636650; ISO from CTD PMID:26073000
- Foxj1 (forkhead box J1): IAGP from MouseDO
- Cma1 (chymase 1, mast cell): ISO PMID:10508822
- Gstm1 (glutathione S-transferase, mu 1): susceptibility, ISO PMID:21890078
- Abl1 (Abl proto-oncogene 1, non-receptor tyrosine kinase): ISO from ClinVar PMID:25741868; ISO from CTD PMID:28288113
- Arid1b (AT-rich interaction domain 1B): ISO from ClinVar PMID:17576681
- Isl1 (ISL1 transcription factor, LIM/homeodomain): ISO PMID:30390123 | susceptibility, ISO PMID:20520780
- Dnah9 (dynein, axonemal, heavy chain 9): ISO from ClinVar PMID:25741868
- Igf1r (insulin-like growth factor I receptor): ISO from ClinVar PMID:25741868
- Capn15 (calpain 15): ISO from ClinVar PMID:25741868
- Rfc1 (replication factor C (activator 1) 1): susceptibility, ISO PMID:24585533
- Dchs1 (dachsous cadherin related 1): ISO from ClinVar PMID:25741868
- Tll1 (tolloid-like): ISO PMID:22883091
- Tgfb2 (transforming growth factor, beta 2): ISO from CTD PMID:9217007
- Nono (non-POU-domain-containing, octamer binding protein): ISO from ClinVar PMID:25741868
- Maml3 (mastermind like transcriptional coactivator 3): ISO from CTD PMID:23708190
- Gdf1 (growth differentiation factor 1): ISO from CTD PMID:28991257 | susceptibility, ISO PMID:23076529; ISO PMID:26656983
- Recql4 (RecQ protein-like 4): ISO from ClinVar PMID:12734318
- Sap130 (Sin3A associated protein 130): IAGP from MouseDO
- Mthfr (methylenetetrahydrofolate reductase): ISO from CTD PMID:16524890
- Syn1 (synapsin I): ISO from ClinVar PMID:15071120
- Adam19 (ADAM metallopeptidase domain 19): IMP PMID:14673146
- Lefty2 (left-right determination factor 2): susceptibility, ISO PMID:25111179
- Baz2b (bromodomain adjacent to zinc finger domain, 2B): ISO from ClinVar PMID:25741868
- Alg8 (ALG8 alpha-1,3-glucosyltransferase): ISO from ClinVar PMID:19862844
- Sall4 (spalt like transcription factor 4): ISO from ClinVar PMID:25741868
- Spen (spen family transcription repressor): ISO from ClinVar PMID:25741868
- Mecom (MDS1 and EVI1 complex locus): ISO from ClinVar PMID:25741868
- Nphp4 (nephronophthisis 4 (juvenile) homolog (human)): ISO PMID:22550138
- Cemip2 (cell migration inducing hyaluronidase 2): ISO from ClinVar PMID:25741868
- Zeb2 (zinc finger E-box binding homeobox 2): ISO from CTD PMID:17478475
- Klf4 (Kruppel-like transcription factor 4 (gut)): ISO from CTD PMID:20439457
- Sh3bp2 (SH3-domain binding protein 2): ISO from ClinVar PMID:28492532
- Edn1 (endothelin 1): ISO from CTD PMID:9671575
- Peg10 (paternally expressed 10): ISO PMID:33407475
- Hoxa3 (homeobox A3): ISO from CTD PMID:1673020
- Dnmt1 (DNA methyltransferase 1): ISO PMID:23333085
- Eya1 (EYA transcriptional coactivator and phosphatase 1): ISO from CTD PMID:15493068
- Chd7 (chromodomain helicase DNA binding protein 7): ISO from ClinVar PMID:16400610
- Gna11 (guanine nucleotide binding protein, alpha 11): ISO from CTD PMID:9687499
- Nodal (nodal growth differentiation factor): ISO from ClinVar PMID:1135141
- Gpx3 (glutathione peroxidase 3): ISO PMID:26612412
- Dnmt3a (DNA methyltransferase 3A): ISO PMID:23333085
- Myh6 (myosin, heavy polypeptide 6, cardiac muscle, alpha): ISO from ClinVar PMID:16199547; ISO from CTD PMID:28991257
- Dnmt3b (DNA methyltransferase 3B): ISO PMID:23333085
- Gata4 (GATA binding protein 4): ISO PMID:12845333; ISO from ClinVar PMID:15863664; ISO PMID:23333085
- Evc2 (EvC ciliary complex subunit 2): ISO from ClinVar PMID:25741868
- Nfatc1 (nuclear factor of activated T cells, cytoplasmic, calcineurin dependent 1): ISO PMID:28829497
- Asah1 (N-acylsphingosine amidohydrolase 1): ISO from ClinVar PMID:24355074
- Pcm1 (pericentriolar material 1): ISO from ClinVar PMID:25741868
- Tab2 (TGF-beta activated kinase 1/MAP3K7 binding protein 2): ISO PMID:36229919
- Hoxa1 (homeobox A1): ISO from CTD PMID:21940751
- Kmt2d (lysine (K)-specific methyltransferase 2D): ISO from ClinVar PMID:25741868
- Rxra (retinoid X receptor alpha): IAGP from MouseDO
- Kcnq2 (potassium voltage-gated channel, subfamily Q, member 2): ISO from ClinVar PMID:25741868
- Slc39a14 (solute carrier family 39 (zinc transporter), member 14): ISO from ClinVar PMID:25741868
- Prdm6 (PR domain containing 6): ISO from ClinVar PMID:25741868
- Ahr (aryl-hydrocarbon receptor): ISO from CTD PMID:19261855
- Abcb1a (ATP-binding cassette, sub-family B member 1A): ISO from CTD PMID:23874772
- Wac (WW domain containing adaptor with coiled-coil): ISO from ClinVar PMID:25741868
- Pou5f1 (POU domain, class 5, transcription factor 1): ISO from CTD PMID:26507003
- Smc1a (structural maintenance of chromosomes 1A): ISO from ClinVar PMID:20635401
- Fgfr3 (fibroblast growth factor receptor 3): ISO from ClinVar PMID:10607835
- Myocd (myocardin): ISO PMID:22996691
- Mospd3 (motile sperm domain containing 3): IAGP PMID:15533722
- Hif1a (hypoxia inducible factor 1, alpha subunit): ISO from CTD PMID:26073000
- Col9a1 (collagen, type IX, alpha 1): ISO from ClinVar PMID:28492532
- Bhmt2 (betaine-homocysteine methyltransferase 2): ISO PMID:26612412
- Tbx1 (T-box 1): ISO from CTD PMID:17000704; ISO PMID:22185286; ISO PMID:25860641; 2 more
- Tbx20 (T-box 20): ISO PMID:27572266 | susceptibility, ISO PMID:25487630; ISO PMID:27034249
- Robo1 (roundabout guidance receptor 1): ISO from ClinVar PMID:25741868
- Notch4 (notch 4): ISO from ClinVar PMID:25741868
- Lrp2 (low density lipoprotein receptor-related protein 2): ISO from ClinVar PMID:18414213
- Nkx2-5 (NK2 homeobox 5): IAGP from MouseDO; IMP PMID:11073884; IMP PMID:22647876; 7 more
- Smad5 (SMAD family member 5): ISO from ClinVar PMID:10207140
- Folr1 (folate receptor alpha): ISO from CTD PMID:17286298
- Cav3 (caveolin 3): ISO from CTD PMID:21082655
- Rcan1 (regulator of calcineurin 1): ISO from CTD PMID:15906378
- Mesp1 (mesoderm posterior 1): ISO from ClinVar PMID:24056064
- Aff4 (AF4/FMR2 family, member 4): ISO from CTD PMID:25730767
- Pebp1 (phosphatidylethanolamine binding protein 1): IEP PMID:15063784
- Pkd2 (polycystin 2, transient receptor potential cation channel): ISO from ClinVar PMID:25741868
- Mid1 (midline 1): ISO from ClinVar PMID:25741868
- Prkaca (protein kinase, cAMP dependent, catalytic, alpha): ISO from ClinVar PMID:25741868
- Lama1 (laminin, alpha 1): ISO from ClinVar PMID:25741868
- Crebbp (CREB binding protein): ISO from ClinVar PMID:25741868
- Acvr1 (activin A receptor, type 1): IMP PMID:24680892; ISO from ClinVar PMID:25741868
- Gstp1 (glutathione S-transferase, pi 1): ISO PMID:26612412
- Cd79a (CD79A antigen (immunoglobulin-associated alpha)): ISO from ClinVar PMID:25741868
- Creld1 (cysteine-rich with EGF-like domains 1): ISO from ClinVar PMID:25741868
- Fkbp1a (FK506 binding protein 1a): IAGP PMID:9461216
- Gp1bb (glycoprotein Ib, beta polypeptide): ISO from CTD PMID:15213848
- Smad6 (SMAD family member 6): ISO from ClinVar PMID:25741868
- Cited2 (Cbp/p300-interacting transactivator, with Glu/Asp-rich carboxy-terminal domain, 2): IMP PMID:11823447
- Notch2 (notch 2): ISO from ClinVar PMID:25741868
- Zfpm1 (zinc finger protein, multitype 1): ISO from ClinVar PMID:25741868
- Nppb (natriuretic peptide type B): ISO from CTD PMID:16014188
- Hand2 (heart and neural crest derivatives expressed 2): ISO from CTD PMID:9671575
- Slc29a3 (solute carrier family 29 (nucleoside transporters), member 3): ISO from CTD PMID:20140240
- Ece1 (endothelin converting enzyme 1): ISO from CTD PMID:9449665
- Ift54 (intraflagellar transport 54): ISO from ClinVar PMID:25741868
- Cit (citron): ISO from ClinVar PMID:25741868
- Sall1 (spalt like transcription factor 1): ISO from ClinVar PMID:28492532
- Pitx2 (paired-like homeodomain transcription factor 2): ISO from CTD PMID:10499585
- Flna (filamin, alpha): ISO from ClinVar PMID:28492532
- Med13 (mediator complex subunit 13): ISO from ClinVar PMID:25741868
- Bmp4 (bone morphogenetic protein 4): ISO from ClinVar PMID:25741868
- Ankrd17 (ankyrin repeat domain 17): ISO from ClinVar PMID:25741868
- Sp4 (trans-acting transcription factor 4): ISO PMID:15907824
- Myh7 (myosin, heavy polypeptide 7, cardiac muscle, beta): ISO PMID:18159245
- Rbfox2 (RNA binding protein, fox-1 homolog (C. elegans) 2): ISO from ClinVar PMID:25741868; ISO PMID:26785492; ISO PMID:27670201
- Cripto (cripto, EGF-CFC family member): ISO PMID:19853938
- Gdf3 (growth differentiation factor 3): ISO from CTD PMID:22613031
- Ufd1 (ubiquitin recognition factor in ER-associated degradation 1): ISO from CTD PMID:10024240
- Gnaq (guanine nucleotide binding protein, alpha q polypeptide): ISO from CTD PMID:9687499
- Ednra (endothelin receptor type A): ISO from CTD PMID:9811577
- Prkd1 (protein kinase D1): ISO PMID:27479907; ISO PMID:33919081
- Lonp1 (lon peptidase 1, mitochondrial): ISO from ClinVar PMID:25741868
- Gata6 (GATA binding protein 6): ISO PMID:20631719; ISO from ClinVar PMID:24385578
- Wdr35 (WD repeat domain 35): ISO from ClinVar PMID:25741868
- Gstt1 (glutathione S-transferase, theta 1): susceptibility, ISO PMID:21890078

Genes annotated directly: ISO from ClinVar (15):
Ltbp1, Mmp21, Klf13, Myl2, Srcap, Wdr5, Fam111a, Kat6a, Ctnnb1, Cbl, Ash1l, Mbtps2, mt-Nd2, Cdc42, Scn8a

Shown not to apply (2):
- Isl1 : no association, ISO PMID:23229290
- Nkx2-5 : no association, ISO PMID:23285148

Disease: congenital heart disease
A physical disorder that is characterized by problems with the heart's structure that are present at birth.
Identifier: DOID:1682
Synonyms: congenital anomaly of cardiovascular system; congenital anomaly of heart; CONGENITAL HEART ANOMALIES; congenital heart defect; congenital heart defects; Heart Abnormalities
Parent terms: is a physical disorder; is a heart disease; is a Cardiovascular Abnormalities; is a Developmental Disease
Child terms with annotated genes: arrhythmogenic right ventricular cardiomyopathy (58); Barth syndrome (3); visceral heterotaxy (55); hydrolethalus syndrome (2); coarctation of the aorta (32); cardiofaciocutaneous syndrome (7); Simpson-Golabi-Behmel syndrome type 1 (5); Ohdo syndrome (4); Holt-Oram syndrome (3); 3MC syndrome 3 (3); dextro-looped transposition of the great arteries (46); impaired intellectual development and distinctive facial features with or without cardiac defects (2); craniofaciocardiohepatic syndrome (1); Li-Takada-Miyake syndrome (1); tricuspid atresia (3); aortic valve disease 1 (5); Larsen-like syndrome B3GAT3 type (3); Kleefstra syndrome (14); aortic valve disease 3 (1); McKusick-Kaufman syndrome (1); congenital heart defects, hamartomas of tongue, and polysyndactyly (1); cleft palate, cardiac defects, and intellectual disability (1); pancreatic hypoplasia-diabetes-congenital heart disease syndrome (1); X-linked cardiac valvular dysplasia (1); TARP syndrome (1); Frank-Ter Haar syndrome (1); Aarskog syndrome (1); CHIME syndrome (1); congenital heart defects, dysmorphic facial features, and intellectual developmental disorder (1); patent ductus arteriosus (106); Ebstein anomaly (5); Noonan syndrome with multiple lentigines (6); Marfan syndrome (98); VACTERL association (23); heart septal defect (421); long QT syndrome (180); Noonan syndrome (42); Turner syndrome (9); Wolff-Parkinson-White syndrome (49); scimitar syndrome (7); jaw-winking syndrome (2); Coronary Vessel Anomalies (5); Cardioacrofacial Dysplasia (2); Isolated Noncompaction of the Ventricular Myocardium (48); Short QT Syndrome 2 (1); Intellectual Developmental Disorder with Cardiac Defects and Dysmorphic Facies (1); 22q11 Deletion Syndrome (32); Hirschsprung Disease, Cardiac Defects, and Autonomic Dysfunction (1); Short QT Syndrome 3 (1); Heart-Hand Syndrome, Slovenian Type (1); Pulmonary Atresia with Intact Ventricular Septum (1); CONGENITAL HEART DEFECTS AND ECTODERMAL DYSPLASIA (1); congenital heart defects and skeletal malformations syndrome (1); Hittner Hirsch Kreh Syndrome (3); Eisenmenger Complex (1); Neurodevelopmental Disorder with or without Anomalies of the Brain, Eye, or Heart (1); Right Ventricle Hypoplasia (1); Structural Heart Defects and Renal Anomalies Syndrome (1); Ectopia Cordis (2); Short QT Syndrome 1 (2)
